Disease: lung disease, immunodeficiency, and chromosome breakage syndrome;
Species: Homo sapiens
Database: GenCC gene-disease validity submissions
Identifier: MONDO:0014984

Genes (1):
- NSMCE3 (NSE3 component of SMC5/6 complex): limited (autosomal recessive, ClinGen) PMID:27427983 PMID:33741030; moderate (autosomal recessive, PanelApp Australia) PMID:27427983
